positive regulation of telomere maintenance in response to DNA damage (GO:1904507)
Homo sapiens, miEAA, GO Annotations indirect mature

microRNAs (329):
hsa-miR-5047, hsa-miR-5007-3p, hsa-miR-4662a-5p, hsa-miR-3689c, hsa-miR-4728-5p, hsa-miR-568, hsa-miR-5584-5p, hsa-miR-6504-3p, hsa-miR-4758-5p, hsa-miR-455-3p, hsa-miR-320a-3p, hsa-miR-148a-3p, hsa-miR-335-5p, hsa-miR-487b-5p, hsa-miR-3976, hsa-miR-8084, hsa-miR-548o-3p, hsa-miR-4522, hsa-miR-543, hsa-miR-6499-3p, hsa-miR-3176, hsa-miR-585-5p, hsa-miR-186-5p, hsa-miR-3155a, hsa-miR-378a-3p,
hsa-miR-2681-5p, hsa-miR-5581-3p, hsa-miR-3195, hsa-miR-142-5p, hsa-miR-6780a-5p, hsa-miR-1238-5p, hsa-miR-888-3p, hsa-miR-200b-3p, hsa-miR-193a-3p, hsa-miR-548aw, hsa-miR-6822-5p, hsa-miR-494-3p, hsa-miR-138-1-3p, hsa-miR-6501-5p, hsa-miR-4707-3p, hsa-miR-6760-3p, hsa-miR-4423-5p, hsa-miR-548aj-5p, hsa-miR-1208, hsa-miR-221-3p, hsa-miR-4782-5p, hsa-miR-31-5p, hsa-miR-5590-3p, hsa-miR-4729, hsa-miR-4295,
hsa-miR-5003-3p, hsa-miR-1299, hsa-miR-539-3p, hsa-miR-615-3p, hsa-miR-6736-3p, hsa-miR-5588-3p, hsa-miR-6830-3p, hsa-let-7c-3p, hsa-miR-7151-3p, hsa-miR-3122, hsa-miR-4735-5p, hsa-miR-3944-5p, hsa-miR-2467-5p, hsa-miR-7153-3p, hsa-miR-619-5p, hsa-miR-6883-5p, hsa-miR-1185-1-3p, hsa-miR-193b-3p, hsa-miR-206, hsa-miR-302b-3p, hsa-miR-302e, hsa-miR-3913-5p, hsa-miR-3692-3p, hsa-miR-219a-2-3p, hsa-miR-3136-5p,
hsa-miR-6513-5p, hsa-miR-450a-1-3p, hsa-miR-1976, hsa-miR-5696, hsa-miR-3941, hsa-miR-6889-5p, hsa-miR-6870-3p, hsa-miR-200c-3p, hsa-miR-519a-3p, hsa-miR-101-3p, hsa-miR-2114-5p, hsa-miR-2277-3p, hsa-miR-6747-3p, hsa-miR-630, hsa-miR-4275, hsa-miR-98-3p, hsa-miR-6507-5p, hsa-miR-548bb-3p, hsa-miR-6788-5p, hsa-miR-491-3p, hsa-miR-3679-3p, hsa-miR-454-3p, hsa-miR-378h, hsa-miR-5582-5p, hsa-miR-331-3p,
hsa-miR-4438, hsa-let-7b-3p, hsa-miR-2115-5p, hsa-miR-4658, hsa-miR-485-3p, hsa-miR-4279, hsa-miR-422a, hsa-miR-378c, hsa-miR-3177-5p, hsa-miR-302a-3p, hsa-miR-4526, hsa-miR-124-3p, hsa-miR-520e-3p, hsa-miR-378d, hsa-miR-6506-5p, hsa-miR-4672, hsa-miR-6787-5p, hsa-miR-1279, hsa-miR-454-5p, hsa-miR-5582-3p, hsa-miR-34a-5p, hsa-miR-744-5p, hsa-miR-6778-3p, hsa-miR-141-5p, hsa-miR-1304-3p,
hsa-miR-301a-3p, hsa-miR-5693, hsa-miR-924, hsa-miR-92a-3p, hsa-miR-374b-3p, hsa-miR-4643, hsa-miR-378i, hsa-miR-342-3p, hsa-miR-197-3p, hsa-miR-3665, hsa-miR-6878-5p, hsa-miR-301b-3p, hsa-miR-30c-1-3p, hsa-miR-511-5p, hsa-miR-34b-3p, hsa-miR-3194-3p, hsa-miR-3660, hsa-miR-4795-3p, hsa-miR-5698, hsa-miR-181a-5p, hsa-miR-26b-5p, hsa-miR-3192-5p, hsa-miR-520c-3p, hsa-miR-219a-1-3p, hsa-miR-204-3p,
hsa-miR-1206, hsa-miR-25-3p, hsa-miR-4496, hsa-miR-4789-3p, hsa-miR-323b-3p, hsa-miR-6750-5p, hsa-miR-373-3p, hsa-miR-19b-3p, hsa-miR-4660, hsa-miR-510-3p, hsa-miR-582-5p, hsa-miR-892b, hsa-miR-5006-3p, hsa-miR-3155b, hsa-miR-153-5p, hsa-miR-6790-5p, hsa-miR-651-3p, hsa-miR-181b-5p, hsa-miR-3149, hsa-miR-6779-5p, hsa-miR-7106-5p, hsa-miR-1277-5p, hsa-miR-582-3p, hsa-miR-1281, hsa-miR-4294,
hsa-miR-369-3p, hsa-miR-18a-5p, hsa-miR-6829-3p, hsa-miR-6793-3p, hsa-miR-6785-5p, hsa-miR-338-5p, hsa-miR-6731-5p, hsa-miR-27a-3p, hsa-miR-128-1-5p, hsa-miR-7-5p, hsa-miR-202-5p, hsa-miR-1185-2-3p, hsa-miR-6840-5p, hsa-miR-4485-5p, hsa-miR-3135b, hsa-miR-139-3p, hsa-miR-30c-2-3p, hsa-miR-1908-5p, hsa-miR-1273h-5p, hsa-miR-744-3p, hsa-miR-135a-3p, hsa-miR-6509-3p, hsa-miR-9500, hsa-miR-1909-5p, hsa-miR-183-5p,
hsa-miR-548az-5p, hsa-miR-466, hsa-miR-548as-3p, hsa-miR-519c-3p, hsa-miR-4446-5p, hsa-miR-6768-3p, hsa-miR-378f, hsa-miR-431-5p, hsa-miR-3689b-3p, hsa-miR-6825-5p, hsa-miR-216a-5p, hsa-miR-6890-3p, hsa-miR-5689, hsa-miR-1323, hsa-miR-4258, hsa-miR-1305, hsa-miR-6727-3p, hsa-miR-128-3p, hsa-miR-429, hsa-miR-4439, hsa-miR-1237-5p, hsa-miR-487a-5p, hsa-miR-218-5p, hsa-miR-4430, hsa-miR-3666,
hsa-miR-6777-5p, hsa-miR-520a-3p, hsa-miR-4781-3p, hsa-miR-323a-3p, hsa-miR-1247-3p, hsa-miR-548x-5p, hsa-miR-4778-5p, hsa-miR-186-3p, hsa-miR-3613-3p, hsa-miR-34c-5p, hsa-miR-128-2-5p, hsa-miR-3922-3p, hsa-miR-4314, hsa-miR-149-3p, hsa-miR-769-3p, hsa-miR-6855-3p, hsa-miR-5682, hsa-miR-4789-5p, hsa-miR-4511, hsa-miR-548z, hsa-miR-548ac, hsa-miR-5706, hsa-miR-129-5p, hsa-miR-516b-5p, hsa-miR-122-5p,
hsa-miR-571, hsa-miR-5001-3p, hsa-miR-4436b-5p, hsa-miR-6757-5p, hsa-miR-548d-3p, hsa-miR-302c-3p, hsa-miR-6512-5p, hsa-miR-548t-5p, hsa-miR-302d-3p, hsa-miR-504-3p, hsa-miR-1229-3p, hsa-miR-548h-3p, hsa-miR-4484, hsa-let-7a-3p, hsa-miR-663a, hsa-miR-887-5p, hsa-miR-2276-3p, hsa-miR-181d-5p, hsa-miR-6799-5p, hsa-miR-324-3p, hsa-miR-1322, hsa-miR-378b, hsa-miR-6787-3p, hsa-miR-16-5p, hsa-miR-4513,
hsa-let-7f-1-3p, hsa-miR-4722-3p, hsa-miR-4755-5p, hsa-miR-4638-3p, hsa-miR-6791-3p, hsa-miR-548f-5p, hsa-miR-130a-3p, hsa-miR-3689a-3p, hsa-miR-6857-3p, hsa-miR-6796-3p, hsa-miR-4646-5p, hsa-miR-340-5p, hsa-miR-6836-3p, hsa-miR-337-3p, hsa-miR-6872-3p, hsa-miR-4775, hsa-miR-3652, hsa-miR-3133, hsa-miR-548g-5p, hsa-miR-19a-3p, hsa-miR-3613-5p, hsa-miR-1468-3p, hsa-miR-6883-3p, hsa-miR-6722-5p, hsa-miR-30b-3p,
hsa-miR-6789-3p, hsa-miR-93-5p, hsa-miR-9-3p, hsa-miR-8085, hsa-miR-372-3p, hsa-miR-586, hsa-miR-140-5p, hsa-let-7f-2-3p, hsa-miR-378e, hsa-miR-6516-5p, hsa-miR-205-5p, hsa-miR-519b-3p, hsa-miR-27b-5p, hsa-miR-143-5p, hsa-miR-130b-3p, hsa-miR-520b-3p, hsa-miR-1301-3p, hsa-miR-548an, hsa-miR-181c-5p, hsa-miR-484, hsa-miR-590-3p, hsa-miR-144-3p, hsa-miR-657, hsa-miR-24-3p, hsa-miR-8066,
hsa-miR-3121-3p, hsa-miR-3185, hsa-miR-520d-3p, hsa-miR-1-5p
